Organism: Homo sapiens
Source: DisGeNET, all sources
Class: Disease or Syndrome

Score 0.3 or more (1):
CD59

Score below 0.1, mostly text-mined (5):
G6PD PMP22 PRDX2 UBL4A PRRX2

Disease: Chronic Hemolysis
UMLS: C4727002
